Gene list: MP_DECREASED_FASTING_CIRCULATING_GLUCOSE_LEVEL
Species: Mus musculus
Database: MSigDB 2026.2.Mm, Mammalian Phenotype Ontology
Description: reduction in the amount of glucose in the blood at some defined time point after eating compared to controls
Exact source: MP:0013278

Members (200):
Crtc2, Sbf1, Helz2, Rexo2, Gls2, Msi2, Rfx7, Foxo6, Kcnj11, Ephb4, Poc1a, Rnf10, Evi5, Cd36, Prag1, Clu, Hoxc12, Gpc4, Gh, Phkb, Nos3, Fmo5, Cxcl9, Abhd16a, Dcun1d3,
Uprt, Tnni2, Tiparp, Chp2, Itga11, Trim55, Dlgap4, Traj18, H13, Synrg, Lpin2, Pkn3, Fstl1, Spock1, Mars2, Tubb4a, Jam3, Hyal6, Cacna1b, Pou2af3, Gys2, Vti1a, Igf2bp2, Cnot3, Map3k1,
Elmo1, Robo4, Jup, Trps1, Rras, Ghrh, 4930563E22Rik, Dgkd, Akr1b8, Tmem260, Or10p1, Scamp2, Ncoa1, Spry4, Alkbh7, Coq8b, Tcerg1l, Slc6a8, Gkn2, Cldn13, Irf8, Akr1d1, Arpc5l, Camk1, Tspan13,
Adra2a, Creg2, Emc10, Mapk15, Tmem79, Nobox, Gramd1c, Alg2, Hc, Bhlhe40, Actb, Macir, Jade2, Spata7, Paox, Tmtc4, Irx3, Rapgef4, Arv1, Nt5dc3, Ccl25, Tafa2, Klhl32, Slc24a5, Atp8b1,
Rbm39, Clvs1, Tulp3, Hadhb, Cyb5r3, Ces1g, Mon1a, Irgm1, Ap1s2, Exoc3, Zbtb22, Sec31a, Slc6a6, Jmjd4, Nadk2, C1qtnf5, Plac9, Cast, Sgk3, Egfem1, Mir184, Sp5, Eml1, Impact, Htr7,
Vegfb, Cldn12, Atp13a3, Gtpbp10, Baz2a, Rgs2, Kif21a, Rbm6, Sox21, Dsc3, Foxa3, Prkab1, Hecw1, Creb3, Usp15, Rnps1, Mkrn3, Trim39, Masp1, Defb20, Agl, Pygl, Arf2, Srp9, Adgra1,
Setd4, Arid1b, Nfatc4, Sox17, Paupar, Cry1, Hibadh, Cdh23, Wdtc1, Stox2, Tnfaip3, Rab39b, Rrp8, Ppm1a, Gabra2, Ehf, Mep1a, Hadha, Pkd2l2, Pigc, Itch, Mpz, Gcgr, P2ry14, Gbe1,
Gpr82, Nrxn1, Slc43a2, Ghr, Cluh, Cyb561, Fhip1b, Tenm4, Cdv3, Ccdc88b, Fbxo2, Prkaa2, Or4m1, Qsox1, Wwp1, Patl1, Or12d17, Ndrg1, Atrip, Rbp1, Pkn1, Gnao1, Tars3, Cbx6, Acadvl
